# dehydrodolichyl diphosphate synthase complex

Organism: Dictyostelium discoideum
Source: Gene Ontology annotations
Aspect: cellular component
Evidence codes: IBA biological aspect of ancestor; IEA electronic annotation

A protein complex which is capable of dehydrodolichyl diphosphate synthase activity.

Genes annotated directly (1):
- DDB_G0271830 (hypothetical protein): part of, IEA; IBA

Identifier: GO:1904423
Parent terms: is a polyprenyl diphosphate synthase complex
